Organism: Homo sapiens
Source: ChEA3 tissue library, colon
Content: genes co-expressed with the factor in samples of this tissue

Co-expressed genes (300):
KCNH2, HSPB8, PGM5, ATP1A2, CACNA1C, TAGLN, NPTX1, MAB21L2, LRIG1, ADCY5, ZCCHC24, TNS1, SORBS1, DTX3, CASQ2, PDZRN4, SPEG, NXPH3, ACTG2, CACNA1H, BOC, SVIL, SLC8A2, CSRP1, NIBAN1,
ITGA7, KANK2, PDZRN3, POPDC2, ZBTB47, DES, CNN1, CPXM2, RNF150, MYL9, CBX7, MYH11, METTL24, TMEM35A, APBB1, HDAC4, PPP1R12B, GNAO1, PLPP7, SEMA4C, STON1, LMO3, SMTN, LIMS2, PBX3,
KCNMA1, FLNA, RBPMS2, THBS4, FBXO32, ADARB1, IRAG1, GALNT17, DPYSL3, RBPMS, TLN1, AMOTL1, MSRB3, DIXDC1, TCEAL2, ATP2B4, HLF, SETBP1, CCDC69, MAPK4, SRF, AOC3, MYOCD, TMOD1, HAND2,
FXYD6, TBC1D1, RAB9B, ACTA2, TSPAN2, MRGPRF, EPHA6, OLFML2A, PLEKHO1, LMOD1, ROR2, MYLK, LRCH2, JPH2, MEIS1, TACR2, ITPKB, DMPK, KIAA0408, SYNM, ASB5, CAB39L, PRUNE2, BNC2, SMYD1,
CAMK2G, FERMT2, TGFBR3, JAZF1, ANK2, PLXNB3, ARHGAP10, PDLIM3, GRIK5, FOXP2, KLHDC8B, AC005588.2, PTCHD1, PRDM6, RAB23, DNAJB5, SYNPO2, NT5DC3, FLNC, MTURN, RPL7P3, PBXIP1, PLN, GPRASP1, ZBTB4,
FYCO1, JCAD, C14orf132, AC004076.9, GYG1, SOBP, CRTAP, TRBV26OR9-2, PALLD, RYR2, NACC2, NCS1, TPM2, PDLIM7, MTCL1, MESTP1, TGFB1I1, RPRM, GUCY1B1, PCDHB15, ADAM33, RASSF8, PYGM, NGB, SCN7A,
SAMD4A, PRELP, CFL2, ZEB1, CALCOCO1, DPP6, DIP2C, RAMP1, SHISAL1, FNBP1, DMD, FAT4, ARHGAP6, KLHL22, MXRA7, JAM3, PEG3, AC013461.1, RBFOX3, NECAB1, TCEAL1, AKT3, MASP1, ASB2, MYOM1,
RASL12, LRFN5, SDK1, SORBS2, ILK, OBSL1, TNC, CD99L2, GALR2, KCNMB1, PHC1, GAS1, EPM2A, FILIP1, NCAM1, DSTN, MORN5, LONRF2, ITGA1, CYS1, PTGER3, AC002366.3, ANTXR2, CASTOR3P, RP11-358D17.1,
MICU3, SCMH1, SLC8A1, CCDC136, MGP, LHCGR, CILP, MOB2, MAMDC2, SLMAP, PTGIS, CSPG4, EBF4, PPP1R1A, FAXC, MPDZ, HSPB2-C11orf52, ANGPTL1, DUSP3, PLIN4, HMCN2, FHL1, TES, EMILIN1, SNRPN,
PRIMA1, RASSF3, PRICKLE2, ARHGEF17, STAT5B, ANXA6, LSAMP, RP11-315D13.1, RERG, AMIGO1, DDR2, EPHA7, DCLK2, PDE4D, CHRM2, SSC5D, TMEM252, FBXO10, PRDM11, CCBE1, NFATC4, TSPYL5, MAGED2, H1-7, RNF180,
MEIS2, GUCY1A1, CPED1, PPP1R12A, VEGFB, ISLR, TENT5B, PCDH7, GNAZ, DISP1, WNT9A, TEAD3, PDLIM4, KRABD3, NRXN3, RSPO2, NACAD, PIRT, CDON, ZNF362, DENND5A, PCDHB18P, ADCYAP1R1, NEXMIF, PCDHB12,
SPARCL1, DNAAF9, KLF11, FGFR1, CLIP4, DPT, PCP4, ASPN, RBM38, STARD9, NDN, ZNF358, SMPX, BEND5, ITPR1, KCTD15, CHRDL1, RP11-346E8.1, DOCK11, RPL36P19, NAV2, CNR1, COL6A2, SEPTIN6, MTSS2

Transcription factor: ZNF853 (zinc finger protein 853)
